Transcription factor: ZNF616 (zinc finger protein 616)
Species: Homo sapiens
Database: ChEA3 tissue library, endocrine glands
Content: genes co-expressed with the factor in samples of this tissue

Co-expressed genes (300):
DLD, MCFD2, GHITM, HMGCS1, SLC25A13, NRDC, GRAMD1B, ALAS1, KPNA1, PEG3, PEX3, TCF21, SH3BP5, NAP1L3, ACACA, HS2ST1, ZNF189, SNX6, CRNKL1, CTD-2331H12.8, CYP51A1, QTMAN, MSMO1, MSH6, SPART,
SPAG16, SQLE, TCAF1, COL6A4P1, UQCRC2, PITPNB, KMT5B, HMGCR, NIPAL2, RP11-15J10.8, RP11-104C4.6, GRK5, RBM26, AC092610.12, AC011380.8, TIMD4, PTPN5, ALDH3A2, RP11-718B12.1, RBMXP2, EXOSC7, RBBP7, GLYAT, LGMNP1, SUMO2P3,
RAB30, AC011530.4, RP11-157L3.11, OR1N2, RP11-428O23.1, CTD-2290C23.1, HNRNPUP1, PGRMC1, CH17-8C20.4, SPAG11B, RPS11P1, RP11-87C12.2, RNFT1, C11orf24, UBAP1L, ZNF117, RP11-378G13.2, LGALS9C, SOAT1, FABP3, RP11-58K22.2, SPATA2P1, ASB4, BMS1P17, RNF222,
PLB1, TRIM31, GPX1P2, ANKRD46, PAPSS2, DUSP16, CHRDL2, GGNBP2, SLC23A2, IDI1, RPL5P8, GNRHR, PDE8A, EPB41L1, CHCHD2P9, WDR81, RNF208, ATP5F1AP2, AC009299.4, RDX, PNLIPP1, NRK, NOS2, SLC26A2, OARD1,
DHCR24, SFR1, LACTB, LIMD2, TMEM35A, RP11-216N14.7, ZNF160, PTPN6, RP11-815N9.2, NCOA5, RP11-537H15.4, MSI2, CCDC74BP1, BBS2, FOXO4, MOB4, HEPHL1, VHL, EPPIN, ASCC1, USP29, ZNF331, DPP10, RP11-669B18.1, LDLR,
RHOBTB3, FBN2, PDHX, PSME2P2, HSPD1, GNS, DNAJC17, TMEM167A, LGALS9, IDH1, SCML2, BTBD3, CSTL1, GP6, SEM1, RP11-613M10.9, ARFGAP3, BZW1, IFI27, PRKAR2B, HSPA9, REPS2, PRMT7, BRMS1, PDE6H,
VCAM1, MBL2, NDP, NYAP2, NGDN, IGFL4, APOBEC3F, SLC47A1, CTD-2568A17.1, RAB18, CPLX4, CTRL, PAIP1, PNMA8A, DTNBP1, CDC42P6, PIK3C3, MC2R, MMUT, COA6, RXFP1, RP1-217P22.2, TMEM26, MED15, CDNF,
KLHL4, GLUD2, AC007395.4, IDH3A, SYP, DCDC1, RP11-446H18.1, ELOVL5, SCOC, DHTKD1, SAR1B, PAK5, PLSCR1, MRPS35, CCDC25, ROBO1, FRMD5, EHD3, CCZ1, TMEM150B, NHLRC3, PARVB, FDX1, SLC31A1, SLC30A6,
PTPRH, PSME2, FBXO24, LRRTM3, MAN2B2, SRP72, NPM1P27, ACTR3B, OXR1, LYVE1, ZNF275, FBXW9, RP11-536C10.3, RP11-484L7.2, BLOC1S5-TXNDC5, GNAI1, PSKH1, TLK1, SLC6A5, FADS1, CD46, RABL3, TMEM256-PLSCR3, SETD6, RPL15P2,
MAMSTR, ADCY2, RPL37P2, SCTR, SC5D, NR5A1, AS3MT, PRR4, CD83, SCAP, ORC5, CYP17A1, KRABD2, PHF10, USP14, LRRC7, PRF1, SLC16A9, TBCB, FBXO16, NKAIN1, PLD1, HYAL1, GRAMD1A, TVP23B,
ARHGAP18, FBXO10, ACADSB, GALC, NDUFS2, CHSY1, TGFBR3, MAPK4, ADGRL3, OLA1, UBE2D2, RP11-542C16.2, RFTN2, AIF1, ABRACL, PDCD6IPP1, UROC1, SLC1A4, CPEB4, STAR, HSDL1, KCNC4, NPTX2, MTX3, FRA10AC1,
HACD3, RBM47, PGAP1, ZNF141, PLAAT5, MEAF6, SLC35D1, TRIM24, RP1-20N18.4, RTL6, CLCN3, NSMCE3, CCDC137, INSIG1, KDM4D, CHIAP2, RP11-75L1.2, CILK1, GK, C8orf82, SREK1IP1, JAKMIP2, CYP11A1, FAM222A, SEC63
